blepharospasm
Homo sapiens, Rat Genome Database disease ontology annotations

A focal dystonia that is characterized by the involuntary, forcible contraction of the muscles controlling eye blinks.

Identifier: DOID:529
Synonyms: blepharospasms
Parent terms: is a focal dystonia; is a eyelid disease
Child terms with annotated genes: Parkinson's disease 15 (1); Benign Essential Blepharospasm (1)
Evidence codes: EXP inferred from experiment; IAGP association of genotype and phenotype

Genes annotated directly (3):
- ADSS1 (adenylosuccinate synthase 1): IAGP from ClinVar PMID:25741868
- ATP13A2 (ATPase cation transporting 13A2): IAGP from ClinVar PMID:25741868
- DRD5 (dopamine receptor D5): EXP from CTD PMID:11781417; IAGP PMID:11781417

Further genes annotated to more specific terms (1):
- FBXO7 (F-box protein 7)
